# KEGG_MEDICUS_REFERENCE_SUMF1_ACTIVATION_OF_SULFATASE

Organism: Homo sapiens
Source: MSigDB 2026.2.Hs, KEGG MEDICUS pathways

Pathway Definition from KEGG: SUMF1 -> IDS,ARS,SGSH,GNS,GALNS. SUMF1 activation of sulfatase. Pathway ID: N02043. Pathway type: Reference. Pathway class: nt06551 Lysosome.

Members (7):
GNS, ARSB, IDS, SGSH, SUMF1, GALNS, ARSA

Exact source: N02043
